# regulation of stem cell division

Organism: Macaca mulatta
Source: Gene Ontology annotations
Aspect: biological process
Evidence codes: IBA biological aspect of ancestor; IEA electronic annotation

Any process that modulates the frequency, rate or extent of stem cell division.

Genes annotated directly (4):
- MLLT3 (MLLT3 super elongation complex subunit): involved in, IEA
- EVI2B (ecotropic viral integration site 2B): involved in, IBA; IEA
- SFRP2 (secreted frizzled related protein 2): involved in, IEA
- SMYD5 (SMYD family member 5): involved in, IEA

Identifier: GO:2000035
Synonyms: regulation of stem cell renewal
Parent terms: is a regulation of cell division
Regulates: regulates stem cell division
